Organism: Homo sapiens
Source: miEAA, miRTarBase mature

microRNAs (88):
hsa-miR-101-5p hsa-miR-1185-5p hsa-miR-1224-5p hsa-miR-1267 hsa-miR-148b-3p hsa-miR-192-5p hsa-miR-200c-5p hsa-miR-208a-5p hsa-miR-208b-5p hsa-miR-219b-5p hsa-miR-2681-3p hsa-miR-26b-5p hsa-miR-29a-3p hsa-miR-3121-3p hsa-miR-320a-3p hsa-miR-320b hsa-miR-320c hsa-miR-320d hsa-miR-3605-5p hsa-miR-3661 hsa-miR-367-5p hsa-miR-3679-5p hsa-miR-3688-3p hsa-miR-375-3p hsa-miR-3915
hsa-miR-3928-3p hsa-miR-3978 hsa-miR-425-5p hsa-miR-4429 hsa-miR-4502 hsa-miR-4652-3p hsa-miR-4689 hsa-miR-4694-3p hsa-miR-4729 hsa-miR-4743-3p hsa-miR-4789-3p hsa-miR-494-3p hsa-miR-510-3p hsa-miR-526b-5p hsa-miR-548a-5p hsa-miR-548ab hsa-miR-548ac hsa-miR-548ad-5p hsa-miR-548ae-3p hsa-miR-548ae-5p hsa-miR-548ah-3p hsa-miR-548aj-3p hsa-miR-548ak hsa-miR-548am-3p hsa-miR-548am-5p
hsa-miR-548ap-5p hsa-miR-548aq-3p hsa-miR-548aq-5p hsa-miR-548ar-5p hsa-miR-548as-5p hsa-miR-548au-5p hsa-miR-548ay-5p hsa-miR-548b-5p hsa-miR-548bb-3p hsa-miR-548bb-5p hsa-miR-548c-5p hsa-miR-548d-3p hsa-miR-548d-5p hsa-miR-548h-3p hsa-miR-548h-5p hsa-miR-548i hsa-miR-548j-3p hsa-miR-548j-5p hsa-miR-548o-5p hsa-miR-548w hsa-miR-548x-3p hsa-miR-548y hsa-miR-548z hsa-miR-550a-3p hsa-miR-5582-3p
hsa-miR-559 hsa-miR-5680 hsa-miR-600 hsa-miR-631 hsa-miR-642a-3p hsa-miR-642b-3p hsa-miR-656-3p hsa-miR-6858-5p hsa-miR-802 hsa-miR-8485 hsa-miR-877-3p hsa-miR-891b hsa-miR-96-3p

microRNA set: SYNCRIP
